Organism: Candida tropicalis MYA-3404
Source: Gene Ontology annotations
Aspect: biological process
Evidence codes: IEA electronic annotation

Genes annotated directly (1):
- SEN1 (putative DNA/RNA helicase): acts upstream of or within, IEA

GO term: termination of RNA polymerase II transcription
A transcription termination process that completes the production of a primary RNA polymerase II transcript.
Identifier: GO:0006369
Synonyms: RNA 3'-end formation by RNA polymerase II; RNA polymerase II transcription termination; transcription termination from Pol II promoter; transcription termination from RNA polymerase II promoter
Parent terms: is a DNA-templated transcription termination; part of transcription by RNA polymerase II
